Organism: Homo sapiens
Source: miEAA, NPInter precursor

microRNAs (6):
hsa-mir-148a hsa-mir-148b hsa-mir-6807 hsa-mir-29c hsa-mir-107 hsa-mir-6838

microRNA set: LOC148413
